embryonic digestive tract morphogenesis (GO:0048557)
Danio rerio, FishEnrichr library GO Biological Process GeneRIF

Set type: genes linked to the term through PubMed papers that mention both

Genes (14):
aqp8a.1 ezh2 fgf8a foxi1 hsd17b4 mecp2 mtch2 pax3b pitx2 sfrp5 tbx1 tnfa wnt11 wnt4
